Organism: Homo sapiens
Source: Harmonizome dataset Pathway Commons Protein-Protein Interactions
Set type: interacting protein
Association: protein-protein associations from low-throughput or high-throughput protein-protein interaction data
Measurement: association by data aggregation

Genes (812):
EIF3B, ACACB, H2BC14, CNOT10, LNPEP, NAIP, PTBP1, EEF2, XPOT, PDIA6, DHCR24, TRRAP, ALDH2, ELFN1, GTF3C4, GNA12, CLTC, TENM2, NEDD8, TAF2, PABPC3, FBXO6, NFIL3, ITGA3, STOM,
UQCRFS1, NUP210, FRMPD4, CPT1A, ATP4A, PLOD1, CTPS1, MTA2, VDAC3, ALDH18A1, POLG, ATG7, PSMC1, SDF4, FBN1, GNAZ, MATN4, SCYL1, MARCKS, NEK9, PSMD7, IDH2, SDHA, GNAO1, DIRAS2,
ZZEF1, NCOR1, SGO2, TBL2, CSTF3, TRIP13, XRCC6, NCOR2, RPL26L1, CYRIB, ASAH1, RPP30, RAC1, TMX3, LBX2, NDUFS5, TRPM1, SLC25A5, RBFA, USP48, SUMO1, IPO5, DCTN2, NSF, ALPK3,
DUSP15, XPO4, DNM3, GNAT3, MYH9, GPM6A, NOMO2, ETV3, ATL3, PPIP5K2, KHSRP, PRKDC, MFHAS1, ATP1A3, CTBP1, HOXA10, CTPS2, SLC25A24, OPHN1, BASP1, H3-3A, NDUFS1, SLC25A10, MPO, MRGBP,
CPSF2, CLU, HNRNPR, MYO1F, DNASE2, ALDOC, MRPL14, SUN2, EPC1, RNH1, CCT3, PHF6, SCCPDH, GRK3, HSPA9, PCYOX1, ATM, KCTD12, SYP, MED12L, NONO, ALDH1L2, CNP, ESYT2, LGALS1,
GNAS, SCARB1, LRPPRC, MAGEB10, MAX, PAICS, HSD17B4, AGK, SURF4, ARL8B, TXN, PPP1CB, MYO18A, PFDN2, PRTN3, HOXB5, CARS1, ATP2B1, PRMT1, ATP6AP1, ITGAL, MCTP2, UBE3C, GFAP, THY1,
CACNA1G, CDK5RAP2, WDFY3, PDHA1, KPNB1, AP4B1, STN1, ZNF703, HADHB, ATP2A3, ACLY, ALAD, M6PR, PPP2R2A, BRWD1, HCFC2, TUFM, OLA1, CRTAP, ATP6V0D1, LPCAT2, LARS1, ST6GALNAC6, ACTB, LGALS7B,
PPP1CC, ECE1, GALK1, ABCD1, CCT8, PRMT5, FLNA, LUZP1, LANCL1, NPC1, ABCB1, DHX9, MAP7D1, SLC25A12, CLEC11A, EFTUD2, CCT7, ADAMTS20, SYT2, ERLIN1, ITGA5, ERO1A, DARS1, EIF4G3, HSP90AA4P,
VPS35, SMARCA5, PLOD3, MAST4, EPB41L3, ACTN2, KCNG3, ATP2B3, DDX47, EXOC5, CTSD, CYRIA, GFPT1, EIF4G1, CYFIP2, SIAE, MCM4, CTC1, XPO7, CAVIN3, ADGRE5, PDLIM4, AP3B1, DNAJA1, PSMD6,
SLC1A5, GNAI2, GABRR1, OTUD4, CD44, NDUFB9, SETX, MYC, SERPINH1, CFAP91, ILKAP, TUBA4A, RPS6KA2, GSK3B, RPS6KA1, STT3B, LPCAT1, IPO8, ATP5PO, ARHGEF7, CLSTN1, KIF5C, ZBTB40, RAB11FIP5, UBTF,
SGSH, SMARCB1, PSMC5, PIGS, SETD3, SMTN, COX6A1, PLS3, VPS37C, SLC6A1, LAMP2, CSDE1, OTULINL, PTK2B, SERPINB8, DHX58, MIB1, VDAC2, ZNF106, ACTN1, ARHGAP4, SUMF1, ATP6V1A, RPS21, RPS6KA3,
KLC1, FANCM, NTM, PIGR, APMAP, XKRX, SCFD2, SMYD4, EEF1D, SLC7A5, MCM2, AHCY, CNTN5, PLP1, CALCOCO2, AARS1, PABPC1, SUCLG1, TPBG, POFUT4, ADK, POP4, DNAJC9, TNS2, CDC37,
PFKL, PHF20, SACS, KMT2A, PDHB, CYP19A1, CANX, VCP, TUBB6, CARD9, DPM1, GBA1, LAMA5, LOX, PSMC6, GNB1, EHHADH, TNPO2, AJAP1, RARS1, NDUFV1, DNAJA2, DDOST, ABCA1, CPSF6,
TNR, CROCC, SLC25A13, HSPD1, PLA2G15, HAT1, IL1B, COPB2, CNOT3, RUNX1, CD276, PLA2G4A, RBBP4, UQCRH, SQOR, CCT2, CYP2U1, MAOA, PRRC2A, CEP55, ARID4B, IL16, TPH1, IMMT, HARS1,
HADHA, PODXL2, XPO1, MYO1D, GNB2, CYBA, ARFGAP1, CSE1L, OPLAH, ARID5B, IGF2BP2, GNAI3, TXNDC15, TMEM131L, PHGDH, FBN2, MAPK1, JUN, COPE, COX6B1, SPATA31H1, HYOU1, ITGAV, PRG4, PDCD6IP,
USP36, DNM2, DACT1, HEATR3, WDR77, NPTX2, MYO1E, FKBP9, YAF2, TUBB1, CA4, POLR3A, PPA2, UQCRC1, CALD1, SYNE1, DYNLRB1, NMB, SNRPD2, HNRNPM, EMC1, ATP2B4, STX1B, PSMA3, CLN5,
PLS1, IDH1, FKBP10, SRPRA, HNRNPH1, ATP1B3, CENPV, IPO7, POLD1, BSG, ALPP, PALD1, BAHCC1, COPG1, NPR1, CUL4A, MUC5AC, ZFHX3, XYLT1, STT3A, ACTG2, MAN2B1, NPTN, DYNC1LI1, AIFM2,
ATP2B2, ATP5F1A, TUBB8, EP400, TDG, CEP170, ITGB2, RPS27L, COPB1, CHI3L1, GART, IARS1, DHX15, GEMIN5, CFL1, AP1B1, ERP44, AZU1, PSMD11, RBFOX2, PRNP, APEH, PRKACB, EIF4A2, HSPA13,
OPCML, KLF10, EGFR, H2AZ1, SHE, HSP90B1, ATP6V1B2, CSF1, PCBP2, IKBKB, CD59, PCBP1, PABPC4, PLAA, PFKP, PIGT, CAPZA1, CYP11A1, CNTN1, ACTN3, SEPTIN7, TUBB4A, SCARB2, SART3, FZR1,
AHNAK2, OBSCN, GFPT2, TEX2, LCP1, H2AC4, SNAP25, TRAK1, ZNF740, RRP1B, GMPS, H1-1, ATP6V1D, ACOT8, DPYSL2, NOMO1, CCT6A, FN1, ESYT1, ANLN, IPO9, RBM39, GPR158, L1CAM, NCKAP1L,
CDV3, NUCLEOLIN, GLB1, EIF3F, POT1, CYC1, PRKAR1B, HSP90AB4P, OGDHL, KIF20B, CAT, ATP5F1C, NIBAN1, UBA1, NCEH1, ZWILCH, GRK2, MARS1, P4HTM, UBA7, HIRA, COL5A1, GUSB, SHANK2, PDHA2,
EYS, SEC63, DHCR7, LRP1B, FKBP8, CAP1, YWHAG, GAPDH, CDK1, GNAL, STS, FAR1, NDUFS3, APOD, AGPAT1, BTN2A1, TRABD2A, ACTN4, MAP1A, RPLP0, FASN, MTRF1, HSP90AA2P, CD109, ATAD3A,
CDC26, STXBP2, NEGR1, PLOD2, NDUFB10, CBFB, RBM10, TERT, KANK2, SNX19, NDUFA9, TUBAL3, RALGAPA1, DYNC1I2, TUBB3, SAMD9L, DENND3, BRD10, PRR4, SNRPF, ABCA9, CSMD2, SIRPA, SUCLG2, GLMP,
PITX2, ATP1A2, KIF5B, CCM2L, SFXN3, MSH2, CYFIP1, C4A, ATP1A4, MIDEAS, SLC25A6, AHNAK, KIAA0319, ARG1, AGPAT5, TECR, LIMS1, CD36, PSMD12, EIF3H, USP15, PLIN3, SEC23B, ZNF586, PRKCD,
PML, HNRNPD, CNOT4, BICRA, ELMO2, LGALS3BP, FERMT3, RIMS2, PGD, SBNO2, UBC, TNFRSF18, KIF12, PRKACA, ATAD1, PSMC3, VARS1, DDB1, ZBTB18, EIF4A1, FAM117B, BZW2, TUBB, TSPEAR, FASTKD1,
QARS, ATP6V1H, A2M, BUB3, BUB1, HK1, IKBKG, HEXA, FDFT1, CNOT11, TFRC, ACP2, PSMD2, RFX7, KALRN, RRM1, XRCC5, DNM1L, ERLIN2, ATXN10, WIPF1, CKAP4, SEL1L, USP10, DLST,
ATP2A1, BABAM2, CLPTM1, VDAC1, PSMD14, RAD50, DYNC1LI2, PSMD1, RAG1, CAND1, RUNX2, HSP90AA1, COPG2, RNPEP, COLGALT1, ZC3H7B, LCN12, MAP3K7, CAMK2D, PSMC4, DSG1, ARHGEF2, NAV3, TMPO, BTD,
CAPN6, COX5A, SF3A1, SYNCRIP, SCAMP3, FOXC2, ETV6, QPCTL, TREML2, TNPO1, UQCRC2, PPT1, DNM1, SEC11C, ATAD3C, ERBIN, ADNP, DIP2B, DDX24, CTR9, ZNF354B, DENND6B, COX5B, CCT5, COX6C,
NCAPG, ACTC1, DOCK8, SH3RF1, STAT3, SLC3A2, KTN1, INSM1, IMPDH2, SSR1, ACTG1, LAMC1, HNRNPC, LRRC8C, HTT, STXBP1, ERGIC3, MAP3K5, GAA, MCM6, NRDC, MAP3K1, PSMD13, GNS, PLXNB2,
RPS16, NPC1L1, NCSTN, CHAF1B, WASHC5, CDC42EP1, ZC3H18, COPA, EIF3D, UBA52, LAMP1, SMC6, SERPINA1, FZD10, ZNF541, FOSL2, TRIM28, XRCC4, P3H1, LMAN2, MCF2L2, TIMM50, NDUFA13, ABRA, MUC3A,
PPP2R3B, KIF5A, CORO7, HSP90AB2P, DNAJB12, CTSG, CUL4B, P4HA1, AIMP1, PKM, GARS1, ATP1A1, DDX51, PSAP, IGF2R, OGDH, STX1A, CAPN2, KARS1, SH3BP1, RPS2, MRTFA, HSPA5, FOLR1, DNAH8,
ACACA, PRR11, PPP2CB, MOGS, DPP7, IKBIP, PREX2, EEF1G, PLEKHH1, MAGI1, RPRD2, CLGN, CKMT1A, AP2B1, FRMD6, SIPA1L3, GNA13, BAG6, HSPB1, TARS1, AFG3L2, ATP5F1B, PPP1CA, EXOSC1, BPTF,
TMPRSS11A, ZMPSTE24, NUP98, PSMD3, PADI2, PDS5B, FAF2, HSP90AB1, ITGB1, ATP2A2, TRAP1, PRKAG1

Set: TPP1
tripeptidyl peptidase I. This gene encodes a member of the sedolisin family of serine proteases. The protease functions in the lysosome to cleave N-terminal tripeptides from substrates, and has weaker endopeptidase activity. It is synthesized as a catalytically-inactive enzyme which is activated and auto-proteolyzed upon acidification. Mutations in this gene result in late-infantile neuronal ceroid lipofuscinosis, which is associated with the failure to degrade specific neuropeptides and a subunit of ATP synthase in the lysosome. [provided by RefSeq, Jul 2008] (NCBI Entrez Gene Database, 1200)
Link: http://www.ncbi.nlm.nih.gov/gene/1200
